Set: hsa-miR-186-3p
Species: Homo sapiens
Database: Harmonizome dataset MiRTarBase microRNA Targets
Link: http://mirtarbase.mbc.nctu.edu.tw/php/detail.php?mirtid=MIRT038608
Set type: microRNA
Association: target gene-microRNA associations from low-throughput or high-throughput microRNA targeting studies
Measurement: association by data aggregation

Genes (9):
- SKIC3 (SKI3 subunit of superkiller complex)
- LDHB (lactate dehydrogenase B)
- VDAC3 (voltage dependent anion channel 3)
- KIF3C (kinesin family member 3C)
- TK1 (thymidine kinase 1)
- RAI2 (retinoic acid induced 2)
- CSAG1 (chondrosarcoma associated gene 1)
- AADACL3 (arylacetamide deacetylase like 3)
- ECSIT (ECSIT signaling integrator)
